Organism: Caenorhabditis elegans
Source: WormEnrichr library GO Molecular Function AutoRIF
Set type: genes linked to the term through PubMed papers that mention both

Genes (14):
- daf-1 (Cell surface receptor daf-1)
- daf-16 (Forkhead box protein O)
- daf-2 (Insulin-like receptor subunit beta;Protein kinase domain-containing protein;receptor protein-tyrosine kinase)
- efk-1 (Eukaryotic elongation factor 2 kinase)
- egl-4 (cGMP-dependent protein kinase;cGMP-dependent protein kinase egl-4)
- gcy-35 (Guanylate cyclase domain-containing protein;Soluble guanylate cyclase gcy-35)
- hal-3 (uncharacterized protein)
- hsp-70 (Heat shock protein 70)
- let-363 (Target of rapamycin homolog)
- let-60 (Ras protein let-60)
- lin-45 (Raf homolog serine/threonine-protein kinase)
- lrk-1 (Leucine-rich repeat serine/threonine-protein kinase 1)
- mel-26 (Protein maternal effect lethal 26;Protein roadkill)
- sbp-1 (Processed sterol regulatory element binding protein sbp-1)

Gene list: kinase activity (GO:0016301)
